# regulation of fertilization

Organism: Homo sapiens
Source: Harmonizome dataset GO Biological Process Annotations 2025
Set type: biological process
Association: gene-biological process associations from curated gene annotations
Measurement: association by literature curation

Any process that modulates the rate, frequency or extent of fertilization. Fertilization is the union of gametes of opposite sexes during the process of sexual reproduction to form a zygote. It involves the fusion of the gametic nuclei (karyogamy) and cytoplasm (plasmogamy). (Gene Ontology, GO_0080154)

Genes (9):
- CCDC87 (coiled-coil domain containing 87)
- CFAP69 (cilia and flagella associated protein 69)
- FAM170B (family with sequence similarity 170 member B)
- INTS13 (integrator complex subunit 13)
- LHFPL2 (LHFPL tetraspan subfamily member 2)
- PLCB1 (phospholipase C beta 1)
- PRDM9 (PR/SET domain 9)
- PRSS37 (serine protease 37)
- RNASE10 (ribonuclease A family member 10 (inactive))

Link: http://amigo.geneontology.org/amigo/term/GO:0080154
